# intronic box C/D snoRNA processing

Organism: Schizosaccharomyces pombe
Source: Gene Ontology annotations
Aspect: biological process
Evidence codes: IBA biological aspect of ancestor; ISO sequence orthology

Any process involved in the conversion of a primary box C/D type small nucleolar RNA (snoRNA) transcript that resides within, and is processed from, the intron of a pre-mRNA into a mature box C/D snoRNA.

Genes annotated directly (4):
- pop6 (protein Pop6): involved in, ISO
- pop8 (RNase P and RNase MRP subunit Pop8): involved in, IBA
- pop23 (Rnase P/MRP subunit): involved in, IBA
- pop7 (Rnase P/MRP subunit Pop7): involved in, ISO

Identifier: GO:0034965
Parent terms: is a intronic snoRNA processing; is a box C/D sno(s)RNA processing
